paroxysmal nonkinesigenic dyskinesia 1
Homo sapiens, Rat Genome Database disease ontology annotations

A dystonia that is characterized by attacks of dystonic or choreathetotic movements precipitated by stress, fatigue, coffee or alcohol intake or menstruation, and has material basis in autosomal dominant inheritance of heterozygous mutation in the PNKD metallo-beta-lactamase domain containing gene on chromosome 2q35.

Identifier: DOID:0090049
Synonyms: Dystonia 8; DYT8; familial paroxysmal choreoathetosis; Familial Paroxysmal Nonkinesigenic Dyskinesia; FPD1; Mount-Reback syndrome
Parent terms: is a autosomal dominant disease; is a choreatic disease; is a dystonia
Evidence codes: EXP inferred from experiment; IAGP association of genotype and phenotype; ISS sequence or structural similarity

Genes annotated directly (2):
- CATIP-AS2 (CATIP antisense RNA 2): IAGP from ClinVar; IAGP from ClinVar PMID:25741868
- PNKD (PNKD metallo-beta-lactamase domain containing): EXP from CTD PMID:21487022; IAGP from ClinVar; IAGP from OMIM; 9 more
